Organism: Arabidopsis thaliana
Source: Gene Ontology annotations
Aspect: molecular function
Evidence codes: EXP inferred from experiment; IEA electronic annotation

Genes annotated directly (2):
- AT3G01310 (Phosphoglycerate mutase-like family protein): enables, EXP PMID:25231822; IEA
- AT5G15070 (Phosphoglycerate mutase-like family protein): enables, EXP PMID:25231822; IEA

GO term: inositol hexakisphosphate 1-kinase activity
Catalysis of the reaction: 1D-myo-inositol hexakisphosphate + ATP = 1-diphospho-1D-myo-inositol 2,3,4,5,6-pentakisphosphate + ADP.
Identifier: GO:0052723
Parent terms: is a inositol hexakisphosphate kinase activity
